high voltage-gated calcium channel activity
Sus scrofa, Gene Ontology annotations

Enables the transmembrane transfer of a calcium ion by a high voltage-gated channel. A high voltage-gated channel is a channel whose open state is dependent on high voltage across the membrane in which it is embedded.

Identifier: GO:0008331
Synonyms: high voltage gated calcium channel activity; high voltage-dependent calcium channel activity
Parent terms: is a voltage-gated calcium channel activity
Aspect: molecular function
Evidence codes: IBA biological aspect of ancestor; IEA electronic annotation

Genes annotated directly (4):
- CACNA1A (calcium voltage-gated channel subunit alpha1 A): enables, IEA
- CACNA1B (calcium voltage-gated channel subunit alpha1 B): enables, IEA
- CACNA1C (calcium voltage-gated channel subunit alpha1 C): enables, IEA
- CACNA1S (calcium voltage-gated channel subunit alpha1 S): enables, IBA; IEA

Genes annotated directly: enables, IBA (4):
CACNA1E, CACNA1H, CACNB1, DDX23
